regulation of signal transduction by p53 class mediator
Bos taurus, Gene Ontology annotations

Any process that modulates the frequency, rate or extent of signal transduction by p53 class mediator.

Identifier: GO:1901796
Parent terms: is a regulation of intracellular signal transduction
Regulates: regulates signal transduction by p53 class mediator
Child terms with annotated genes: regulation of DNA damage response, signal transduction by p53 class mediator (24); negative regulation of signal transduction by p53 class mediator (20); positive regulation of signal transduction by p53 class mediator (25); regulation of intrinsic apoptotic signaling pathway by p53 class mediator (12)
Aspect: biological process
Evidence codes: IEA electronic annotation; ISS sequence or structural similarity

Genes annotated directly (6):
- BOP1 (BOP1 ribosomal biogenesis factor): involved in, IEA
- RRS1 (ribosome biogenesis regulator 1 homolog): involved in, IEA; ISS
- NOP53 (NOP53 ribosome biogenesis factor): involved in, IEA
- PAK1IP1 (PAK1 interacting protein 1): involved in, IEA; ISS
- NOP2 (NOP2 nucleolar protein): involved in, IEA
- RPF2 (ribosome production factor 2 homolog): involved in, ISS

Further genes annotated to more specific terms (46):
DDX5 SMARCA4 KAT5 ING4 ATR AARS1 RPS15 CHD5 PML RPL23 DVL2 TAF3 SPRED1 HEXIM1 PMAIP1 RNF34 MYC RPL37 CD44 ZNF385A MLXIPL SIRT1 RPL11 HAPSTR1 MDM4
PSMD10 ANKRD1 MARCHF7 SNAI2 ZNHIT1 PDCD5 SNAI1 COPS3 EEF1E1 TWIST1 SMYD2 KMT5A SPRED2 MDM2 TP53BP1 CD74 KDM1A PLA2R1 ATAD5 PPEF1 CDK5RAP3
